STEAP2 (Homo sapiens): relations recorded in curated interaction databases

STEAP2 interacts with ATF2 (BIND) [PMID 15546613]; CTXN1 (BioGRID) [PMID 33961781]; DPEP1 (IntAct/BioGRID) [PMID 28514442, 33961781]; E2F1 (BIND) [PMID 11799067]; E2F4 (BIND) [PMID 11799067, 15525513, 15782160]; FLI1 (BIND) [PMID 15735734]; GCM1 (BIND) [PMID 15864327]; HNRNPL (BioGRID) [PMID 28611215]; JUN (BIND) [PMID 15546613]; KMT2A (BIND) [PMID 15960974]; LAMP3 (BioGRID) [PMID 34079125]; NDUFA4 (BioGRID) [PMID 33961781]; NHERF2 (BioGRID) [PMID 33961781]; PARM1 (BioGRID) [PMID 33961781]; POLR2A (BIND) [PMID 15899964]; RBL2 (BIND) [PMID 15525513]; SIM2 (BIND) [PMID 11782478]; SUZ12 (BIND) [PMID 15225548]; TAF1 (BIND) [PMID 15899964]; VSTM1 (BioGRID) [PMID 33961781]; ZPLD1 (IntAct/BioGRID) [PMID 28514442, 33961781].